# cGMP-mediated signaling

Organism: Homo sapiens
Source: Harmonizome dataset GO Biological Process Annotations 2025
Set type: biological process
Association: gene-biological process associations from curated gene annotations
Measurement: association by literature curation

Any intracellular signal transduction in which the signal is passed on within the cell via cyclic GMP (cGMP). Includes production of cGMP, and downstream effectors that further transmit the signal within the cell. (Gene Ontology, GO_0019934)

Genes (20):
AGTR2, AGXT, APOE, ATP2B4, CD36, CGAS, GUCY1A1, GUCY1A2, GUCY1B1, HTR2B, HTR2C, INS, IRAG1, KCNC2, MINDY4, NPPA, NPPB, PDE2A, PDE3A, THBS1

Link: http://amigo.geneontology.org/amigo/term/GO:0019934
